# ICD10:Q61

Organism: Homo sapiens
Source: DISEASES (Jensen lab), knowledge channel; confidence from 1 to 5

Genes annotated directly (3):
- PKD1 (polycystin 1, transient receptor potential channel interacting): confidence 5, MedlinePlus
- PKD2 (polycystin 2, transient receptor potential cation channel): confidence 5, MedlinePlus
- PKHD1 (PKHD1 ciliary IPT domain containing fibrocystin/polyductin): confidence 5, MedlinePlus

Genes annotated directly: confidence 5, MedlinePlus | confidence 4, UniProtKB-KW (13):
ANKS6, CEP164, CEP83, GLIS2, INVS, NEK8, NPHP1, NPHP3, NPHP4, TMEM67, TTC21B, WDR19, ZNF423

Genes annotated directly: confidence 4, UniProtKB-KW (9):
CEP290, DCDC2, IFT54, IQCB1, MAPKBP1, SDCCAG8, SLC41A1, UMOD, XPNPEP3
